GO term: negative regulation of ferroptosis
Species: Mus musculus
Database: Gene Ontology annotations
Description: Any process that stops, prevents, or reduces the frequency, rate or extent of ferroptosis.
Identifier: GO:0110076
Parent terms: is a negative regulation of programmed cell death; is a regulation of ferroptosis
Regulates: negatively regulates ferroptosis
Aspect: biological process
Evidence codes: IBA biological aspect of ancestor; IDA direct assay; IEA electronic annotation; IMP mutant phenotype; ISO sequence orthology; ISS sequence or structural similarity

Genes annotated directly (10):
- Slc25a1 (solute carrier family 25 (mitochondrial carrier, citrate transporter), member 1): involved in, IEA; ISO
- Psat1 (phosphoserine aminotransferase 1): acts upstream of, ISS; ISO | involved in, ISO
- Hdac3 (histone deacetylase 3): acts upstream of or within, ISO
- Aifm2 (apoptosis-inducing factor, mitochondrion-associated 2): involved in, IDA PMID:37957306; IBA; IEA; ISO
- Gpx4 (glutathione peroxidase 4): involved in, IMP PMID:25402683; IMP PMID:29290465; IEA; ISO
- Adgrg1 (adhesion G protein-coupled receptor G1): involved in, IDA PMID:39389061
- Kat2b (K(lysine) acetyltransferase 2B): acts upstream of or within, ISO | involved in, IEA; ISO
- Camk2a (calcium/calmodulin-dependent protein kinase II alpha): acts upstream of, ISS; ISO | involved in, ISO
- Usp18 (ubiquitin specific peptidase 18): involved in, IEA
- Acly (ATP citrate lyase): involved in, IEA; ISO

Genes annotated directly: involved in, ISS; IEA; ISO (6):
- Hmox1 (heme oxygenase 1)
- Nfe2l2 (nuclear factor, erythroid derived 2, like 2)
- Nqo1 (NAD(P)H dehydrogenase, quinone 1)
- Sc5d (sterol-C5-desaturase)
- Slc7a11 (solute carrier family 7 (cationic amino acid transporter, y+ system), member 11)
- Sqstm1 (sequestosome 1)

Genes annotated directly: involved in, ISS; ISO (4):
Aldh7a1, Egln3, Fth1, Gstp1

Genes annotated directly: involved in, ISO (4):
Gstp3, Foxa2, Prkaa1, Gstp2
